# KNTC1

Organism: Homo sapiens
Source: miEAA, miRTarBase mature

microRNAs (27):
- hsa-miR-129-1-3p
- hsa-miR-129-2-3p
- hsa-miR-149-5p
- hsa-miR-183-5p
- hsa-miR-193b-3p
- hsa-miR-204-5p
- hsa-miR-211-5p
- hsa-miR-3145-5p
- hsa-miR-4288
- hsa-miR-4755-5p
- hsa-miR-4771
- hsa-miR-4778-3p
- hsa-miR-484
- hsa-miR-5006-3p
- hsa-miR-5088-3p
- hsa-miR-518a-5p
- hsa-miR-519d-5p
- hsa-miR-527
- hsa-miR-5583-3p
- hsa-miR-5584-3p
- hsa-miR-623
- hsa-miR-632
- hsa-miR-633
- hsa-miR-6832-3p
- hsa-miR-6875-3p
- hsa-miR-6886-3p
- hsa-miR-885-5p
